male tail morphology variant
Caenorhabditis elegans, WormBase phenotype annotations

Animals exhibit variations in the structure or organization of the somatic reproductive components of the posterior segment of the male from that observed in control males. In C. elegans, this region of the male includes the terminal canals of the reproductive tract, the digestive tract, and spicule channels along with the male specific sensilla (ray, post-cloacal, hook and spicule) and extends to the tip of the acellular fan.

Identifier: WBPhenotype:0000070
Parent terms: is a tail morphology variant; is a male morphology variant
Child terms with annotated genes: bursa morphology variant (26); hook morphology variant (4); male fan morphology variant (11); pointed tail tip male (8); over retracted male tail (1)

Genes whose perturbation gives this phenotype (215):
- acn-1: (RNAi) WBPaper00006295
- adt-1: (allele) WBPaper00005189
- ahr-1 (Aryl hydrocarbon receptor protein 1): (RNAi) WBPaper00037678
- aptf-4: (RNAi) WBPaper00037678
- atf-2: (RNAi) WBPaper00037678
- athp-1: (RNAi) WBPaper00037678
- B0403.3: (RNAi) WBPaper00037678
- bli-1: (allele) WBPaper00005747
- bli-3: (allele) WBPaper00005747
- bli-5: (allele) WBPaper00005747
- brf-1: (RNAi) WBPaper00037678
- C03H12.1: (RNAi) WBPaper00037678
- C06B8.t1: (RNAi) WBPaper00037678
- C34B2.4: (RNAi) WBPaper00037678
- ceh-16: (RNAi) WBPaper00037678
- ceh-49: (RNAi) WBPaper00037678
- ceh-58: (RNAi) WBPaper00037678
- cey-1: (RNAi) WBPaper00037678
- cey-4: (RNAi) WBPaper00037678
- crh-1: (RNAi) WBPaper00037678
- cyp-33C12: (RNAi) WBPaper00037678
- dbl-1 (Protein dbl-1): (allele) WBPaper00005858
- dcaf-1: (RNAi) WBPaper00037678
- dhc-1: (allele) WBPaper00001274
- dmd-3 (Doublesex- and mab-3-related transcription factor dmd-3): (allele) WBPaper00066158; (RNAi) WBPaper00031953
- dpff-1: (RNAi) WBPaper00037678
- dph-2: (allele) WBPaper00005747
- dph-3: (RNAi) WBPaper00037678
- dpl-1: (RNAi) WBPaper00037678
- dpy-11: (allele) WBPaper00005747
- dpy-18: (allele) WBPaper00005747
- dro-1: (RNAi) WBPaper00037678
- eff-1: (allele) WBPaper00005122
- efn-4: (allele) WBPaper00005631
- egl-18: (allele) WB:WBVar00089292; (RNAi) WBPaper00037678
- egl-19: (allele) WB:WBVar00090446
- egl-20: (allele) WB:WBVar00089611
- egl-28: (allele) WB:WBVar00089601
- egl-30: (allele) WB:WBVar00089674
- egl-34: (allele) WB:WBVar00089297
- egl-35: (allele) WB:WBVar00089680
- egl-38: (allele) WBPaper00002924; (allele) WBPaper00003719; (allele) WBPaper00023860
- egl-45: (allele) WB:WBVar00089875
- egl-5: (allele) WBPaper00001133; (allele) WBPaper00003719; (allele) WBPaper00024644
- egl-8 (1-phosphatidylinositol 4,5-bisphosphate phosphodiesterase;1-phosphatidylinositol 4,5-bisphosphate phosphodiesterase beta egl-8;Phosphoinositide phospholipase C): (allele) WB:WBVar00089535
- elb-1: (RNAi) WBPaper00037678
- elc-2 (Elongin-C): (RNAi) WBPaper00037678
- elk-2: (RNAi) WBPaper00037678
- elt-1 (GATA-type domain-containing protein;Transcription factor elt-1): (RNAi) WBPaper00034714; (RNAi) WBPaper00037678
- elt-2: (RNAi) WBPaper00037678
- emb-1: (allele) WBPaper00039858
- F42H10.3: (RNAi) WBPaper00037678
- F55A8.7: (allele) WB:WBVar00089292
- F56A11.14 (ncRNA): (allele) WBPaper00005631
- F59G1.10: (allele) WBPaper00000762
- F59G1.12: (allele) WBPaper00000762
- F59G1.13: (allele) WBPaper00000762
- F59G1.4: (allele) WBPaper00000762
- fax-1 (Nuclear hormone receptor family member fax-1): (RNAi) WBPaper00037678
- fkb-7: (RNAi) WBPaper00037678
- fos-1: (RNAi) WBPaper00037678
- gtf-2F1: (RNAi) WBPaper00037678
- ham-2: (RNAi) WBPaper00037678
- hlh-12: (RNAi) WBPaper00037678
- hlh-28: (RNAi) WBPaper00037678
- hlh-29: (RNAi) WBPaper00037678
- hlh-31: (RNAi) WBPaper00037678
- hlh-32: (RNAi) WBPaper00037678
- homt-1: (RNAi) WBPaper00004615
- ife-1: (RNAi) WBPaper00037678
- isw-1: (RNAi) WBPaper00037678
- K08B5.2 (F-box domain-containing protein): (RNAi) WBPaper00037678
- K08B5.t1: (RNAi) WBPaper00037678
- K09C4.5: (RNAi) WBPaper00037678
- klp-6: (RNAi) WBPaper00037678
- lep-2: (allele) WB:WBVar00000588
- let-23: (allele) WBPaper00001404
- lex-1: (allele) WB:WBVar00146379; (allele) WB:WBVar00146385
- lin-1: (RNAi) WBPaper00037678
- lin-11: (RNAi) WBPaper00037678
- lin-17: (allele) WBPaper00002543
- lin-26: (RNAi) WBPaper00037678
- lin-29: (RNAi) WBPaper00027716
- lin-4: (allele) WBPaper00000762
- lin-40: (RNAi) WBPaper00037678
- lin-41: (RNAi) WBPaper00027716
- lin-48: (allele) WBPaper00003719
- lin-49: (allele) WBPaper00003719
- lin-59: (allele) WBPaper00003719
- lsy-27: (RNAi) WBPaper00037678
- M01B2.10 (Phytanoyl-CoA hydroxylase-interacting protein-like C-terminal domain-containing protein): (RNAi) WBPaper00037678
- mab-17: (allele) WB:WBVar00144607
- mab-19: (allele) WB:WBVar00000576
- mab-21: (allele) WBPaper00002026
- mab-23: (allele) WBPaper00002770; (RNAi) WBPaper00005463
- mab-25: (allele) WB:WBVar00000569
- mab-3: (allele) WBPaper00031953
- mab-5: (allele) WB:WBVar00143853; (RNAi) WBPaper00037678
- mab-7: (RNAi) WBPaper00031131
- mab-9 (T-box protein 12): (allele) WBPaper00003719; (allele) WBPaper00031616; (allele) WB:WBVar00143856; 2 more
- mdl-1: (RNAi) WBPaper00037678
- mdt-6: (allele) WBPaper00004853
- mec-3: (RNAi) WBPaper00037678
- mel-23: (allele) WB:WBVar00054412
- mig-1: (allele) WBPaper00002582
- mig-14 (Protein wntless homolog): (allele) WBPaper00002582
- mix-1: (RNAi) WBPaper00037678
- mml-1: (RNAi) WBPaper00037678
- mxl-1: (RNAi) WBPaper00037678
- nasp-1: (RNAi) WBPaper00037678
- nfya-1: (RNAi) WBPaper00037678
- nhr-104: (RNAi) WBPaper00037678
- nhr-115: (RNAi) WBPaper00037678
- nhr-118: (RNAi) WBPaper00037678
- nhr-132: (RNAi) WBPaper00037678
- nhr-140: (RNAi) WBPaper00037678
- nhr-142: (RNAi) WBPaper00037678
- nhr-147: (RNAi) WBPaper00037678
- nhr-149 (NR LBD domain-containing protein;Nuclear Hormone Receptor family): (RNAi) WBPaper00037678
- nhr-150: (RNAi) WBPaper00037678
- nhr-157: (RNAi) WBPaper00037678
- nhr-166: (RNAi) WBPaper00037678
- nhr-169: (RNAi) WBPaper00037678
- nhr-174: (RNAi) WBPaper00037678
- nhr-188: (RNAi) WBPaper00037678
- nhr-197: (RNAi) WBPaper00037678
- nhr-199: (RNAi) WBPaper00037678
- nhr-204: (RNAi) WBPaper00037678
- nhr-22 (Nuclear hormone receptor family member nhr-22): (RNAi) WBPaper00037678
- nhr-221: (RNAi) WBPaper00037678
- nhr-223: (RNAi) WBPaper00037678
- nhr-23: (RNAi) WBPaper00037678
- nhr-244: (RNAi) WBPaper00037678
- nhr-25: (RNAi) WBPaper00035069; (RNAi) WBPaper00037678
- nhr-26: (RNAi) WBPaper00037678
- nhr-282: (RNAi) WBPaper00037678
- nhr-4 (Nuclear hormone receptor family member nhr-4): (RNAi) WBPaper00037678
- nhr-44: (RNAi) WBPaper00037678
- nhr-46: (RNAi) WBPaper00037678
- nhr-57: (RNAi) WBPaper00037678
- nhr-59: (RNAi) WBPaper00037678
- nhr-62 (NR LBD domain-containing protein;Nuclear hormone receptor family member nhr-62): (RNAi) WBPaper00037678
- nhr-66 (Nuclear hormone receptor family member nhr-66): (RNAi) WBPaper00037678
- nhr-67: (RNAi) WBPaper00037678
- nhr-74 (Nuclear receptor domain-containing protein): (RNAi) WBPaper00037678
- nhr-77: (RNAi) WBPaper00037678
- nhr-89: (RNAi) WBPaper00037678
- nhr-97: (RNAi) WBPaper00037678
- nob-1: (RNAi) WBPaper00037678
- nssp-35: (RNAi) WBPaper00037678
- nud-1: (RNAi) WBPaper00037678
- oac-48 (Acyl_transf_3 domain-containing protein): (allele) WBPaper00005188
- ogt-1: (allele) WBPaper00064694
- osm-1: (RNAi) WBPaper00037678
- pha-4: (RNAi) WBPaper00037678
- php-3: (RNAi) WBPaper00037678
- pie-1: (RNAi) WBPaper00037678
- pop-1 (Protein pop-1): (RNAi) WBPaper00006440; (RNAi) WBPaper00005116
- pqn-70: (RNAi) WBPaper00037678
- prkl-1: (RNAi) WBPaper00037678
- R04A9.7: (RNAi) WBPaper00037678
- rbr-2: (RNAi) WBPaper00037678
- rnt-1 (Runt-related transcription factor rnt-1): (allele) WBPaper00026860
- sem-4: (allele) WBPaper00003719; (allele) WB:WBVar00090149
- set-17: (RNAi) WBPaper00037678
- sma-14: (allele) WBPaper00005858
- sma-15: (allele) WBPaper00005858
- sma-16: (allele) WBPaper00005858
- sma-2: (allele) WBPaper00005747; (allele) WBPaper00005858
- sma-20: (allele) WBPaper00005858
- sma-3 (Dwarfin sma-3): (allele) WBPaper00004199; (allele) WBPaper00005858
- sma-4: (allele) WBPaper00005858
- sma-6 (Serine/threonine-protein kinase receptor sma-6): (allele) WBPaper00005858
- sma-9: (allele) WBPaper00005858; (RNAi) WBPaper00006346
- smg-7: (allele) WB:WBVar00241447
- smp-1: (RNAi) WBPaper00005257
- smp-2: (RNAi) WBPaper00005257
- sqt-1: (allele) WBPaper00005747
- srf-4: (allele) WBPaper00001576
- srf-8: (allele) WBPaper00001576
- srf-9: (allele) WBPaper00001576
- srl-1: (allele) WB:WBVar00242327
- str-225: (RNAi) WBPaper00037678
- sup-17: (allele) WB:WBVar00089416
- sur-2: (RNAi) WBPaper00037678
- T23G4.128: (allele) WBPaper00005188
- T24E12.2: (RNAi) WBPaper00037678
- taf-10: (RNAi) WBPaper00037678
- taf-9: (RNAi) WBPaper00037678
- tag-273 (LIM zinc-binding domain-containing protein): (RNAi) WBPaper00037678
- tbx-11: (RNAi) WBPaper00037678
- tbx-31 (Putative T-box protein 31): (RNAi) WBPaper00037678
- tbx-33: (RNAi) WBPaper00037678
- tep-1: (RNAi) WBPaper00037678
- tes-1: (RNAi) WBPaper00037678
- tftc-3: (RNAi) WBPaper00037678
- tlp-1: (allele) WBPaper00005188
- unc-101: (allele) WB:WBVar00088529
- unc-130: (allele) WBPaper00004380
- unc-3: (RNAi) WBPaper00037678
- unc-59: (allele) WB:WBVar00143070
- unc-62 (Homeobox protein unc-62): (allele) WB:WBVar00143365
- unc-80: (RNAi) WBPaper00037678
- unc-86: (RNAi) WBPaper00037678
- vab-3: (allele) WBPaper00002236; (RNAi) WBPaper00037678
- vab-7: (allele) WB:WBVar00144111
- valv-1: (RNAi) WBPaper00037678
- W10C8.17: (RNAi) WBPaper00006440; (RNAi) WBPaper00005116
- Y106G6E.1: (RNAi) WBPaper00037678
- Y37E11B.1 (C2H2-type domain-containing protein): (RNAi) WBPaper00037678
- Y37E11B.2: (RNAi) WBPaper00037678
- zag-1 (Zinc finger E-box-binding homeobox protein zag-1): (RNAi) WBPaper00037678
- zip-12: (RNAi) WBPaper00037678
- ztf-25 (C2H2-type domain-containing protein): (RNAi) WBPaper00037678
- zyg-1: (allele) WB:WBVar00000348

Further genes annotated to more specific terms (29):
- ned-8 (Ubiquitin-like protein NEDD8)
- egl-26 (Egg-laying defective protein 26)
- mab-8
- smg-5 (PIN domain-containing protein)
- aspm-1 (Calponin-homology (CH) domain-containing protein)
- unc-9 (Innexin;Innexin unc-9)
- unc-100
- smg-2 (Regulator of nonsense transcripts 1)
- lin-44 (Abnormal cell lineage protein 44)
- lin-12 (lin-12/Notch intracellular domain)
- mab-12
- mab-10 (NAB transcription cofactor mab-10)
- let-7 (ncRNA)
- cuti-1 (Protein cuti-1)
- lon-2 (LONg)
- egl-27 (Egg-laying defective protein 27;GATA-type domain-containing protein)
- smg-4 (UPF3 domain-containing protein)
- smg-3 (MIF4G domain-containing protein)
- mab-6
- mig-15 (Serine/threonine-protein kinase mig-15)
- egl-2 (Potassium voltage-gated channel protein eag)
- smg-1 (Serine/threonine-protein kinase smg-1)
- unc-53 (Adapter protein unc-53;Calponin-homology (CH) domain-containing protein)
- mab-4
- smg-6 (PIN domain-containing protein;PINc domain-containing protein)
- uba-1 (E1 ubiquitin-activating enzyme)
- lon-1 (Protein lon-1;SCP domain-containing protein)
- qid-6
- vab-9 (Transmembrane protein 47)
